# TMK1

Organism: Homo sapiens
Source: Harmonizome dataset DepMap CRISPR Gene Dependency
Set type: cell line
Association: gene-cell line associations by sensitivity of cell line to gene knockdown
Measurement: relative cell proliferation

Genes (1211):
FUBP3, PTER, RGS7, HIVEP1, CUTC, MANEA, NDST4, PDK4, F5, HSBP1L1, GBP7, SPAM1, SPANXN4, PYGO1, DEUP1, ZNF654, HACD4, SPATA17, ZNF280D, ZC3H11D, ZMYM1, YIPF4, NMRK1, TAS2R19, FAM133A,
EIF2AK1, NAALAD2, HEMGN, GHITM, SPOPL, NUCB2, RFPL2, NREP, TFPI, ZNF175, SEMG1, IFT57, TMCO2, DEPDC7, CFAP36, MTMR10, RASSF3, SCEL, CCDC172, CPNE8, ASIP, CHEK2, TNP1, UGT1A10, ZNF814,
CYP4F3, ZNF480, UBL3, SCN3A, SLC39A12, IL2RA, IPCEF1, OOSP2, GK2, NUDT9, LRRC19, CASD1, SWAP70, OXSR1, IFNA5, RO60, ZNF721, ERBIN, FABP3, ZNF383, DENND5B, CDADC1, SULT1E1, MKLN1, RNF180,
SH3GL2, HAPLN1, DRC2, ERLN, VPS13A, UGT1A5, ZBTB41, PRR16, SAA4, METTL6, CCDC148, IFNA8, ASPA, IL18RAP, ZNF107, CALM1, JAML, BPIFC, PCDHB14, SCN7A, UGT2B15, EPPIN, ZNF426, KLHL5, CEP164,
HSDL2, TASL, GPR22, RNF133, ZNF808, ZNF484, STAM2, TAS2R8, CARNMT1, HINT1, TBC1D9, BBOX1, GSK3B, ZNF570, VCF1, PPP3CB, RALGPS1, MOB3B, MORN2, ZNF222, HS3ST5, ADAM17, ELMOD1, ARMC1, CYSLTR1,
PRR14L, USP31, THUMPD2, PIK3C2G, CEACAM7, FGGY, ZNF620, TMEM135, EVI2A, TYK2, ANGPT1, HYCC2, CIMAP1C, LMAN2L, PHTF1, BABAM2, CNN1, TINAG, MS4A2, KCNIP4, CRYZ, GALK2, UBE2U, C6orf163, DSEL,
MAP2K4, ALDH1A2, CFAP69, ZNF529, CASP3, IFT20, EPHA6, PUS10, ZNF816, EQTN, ZSCAN4, ZNF490, RAD21L1, NLK, CCR4, LONP2, ADAM10, LYSMD3, HSF2, MAK, FCER1A, TMEM156, NTS, ZNF823, LMX1A,
HNRNPH3, GCM2, FAM220A, SLC1A1, UGT3A2, WFDC13, KRT75, PLEKHA8, CDK14, SLC22A10, IMMP1L, CETN3, PCGF5, MAPK10, PLPP1, TAS2R10, KIAA0753, CFAP47, YES1, PARP11, VN1R2, TXNDC12, SLC60A2, POLK, NHS,
ZNF782, GLRA2, PPP1R42, REC114, TCEAL9, RGS13, CTXN2, KERA, THAP2, FERRY3, RETREG1, ATP2A1, ZMYM5, PLA2G4C, BEX4, GOLPH3L, MBD3L1, RIIAD1, CDYL, HR, PEG3, S100P, ZNF737, ATL1, PGM2L1,
DESI2, ZNF230, DEFB1, SLC46A3, C1S, CRTC3, HDGFL3, BRS3, HEXB, IL7, ARSK, ARL1, DSC2, PRLR, ITGB3BP, CENPQ, SKAP2, TNFSF8, LEKR1, SPZ1, ELAVL4, PIK3R3, WASL, MCMDC2, PNPLA8,
CCNB2, GPR171, ESD, FABP7, ANTXR1, RABEP1, IMMP2L, BMI1, ANGPTL5, DEK, APPL1, ZNF564, USP46, SYCP1, PCOLCE2, ADAMTS3, CFAP58, CRYZL1, KCNA4, FBXL4, GNGT1, ARHGAP24, DNAH12, PREX2, NSFL1C,
SMR3A, MAP3K7CL, AGGF1, TAS2R7, SNX1, MIPOL1, CEP95, GNB4, SCAND3, S100PBP, ZNF547, CCDC73, IFIT1, ZNF160, LPCAT2, GRAMD2B, FER, SPANXN2, EEF1AKMT1, ZIM3, IQCB1, TRAPPC6B, MRAP2, NUP37, GSTA5,
SAMD9, SMAD2, LPAR6, MAJIN, PRKACB, GDAP2, HTRA2, AGO4, SLAMF1, RUNDC1, STARD6, GJA10, TAS2R43, HTR1F, FKBP7, PRKAG2, TESK2, EFNB2, UBE2D1, GPATCH2, TMEFF1, OMA1, BMP3, ZNF189, BST1,
UGT2B4, FBXO25, DNASE2B, EFHB, SLFN12L, SULT1C2, KANK4, HYAL4, ZFP30, TXNDC16, SLC35B3, ADHFE1, MGAT4A, VAX1, RING1, CUX1, SH3BGRL2, SLC35F5, ZNF780B, PAM, CD55, KLB, CYP3A5, CCDC146, LPGAT1,
DZANK1, STX3, ZNF585A, TIAL1, ARHGAP15, TMEM42, LSMEM1, CSTA, CRP, UGT2B17, PSMC3IP, SGCD, ULK2, YIPF1, SH2D1B, CD244, ZBED8L, ELK4, UBP1, RIMOC1, SNX6, APOL1, RBFOX3, TMEM45B, ASAH1,
SLC25A40, PPP3CC, CACNG3, CSTF2, C5orf34, C1orf185, SPINK14, PAGE5, ERG28, CCDC122, REP15, DUSP16, SPINT4, RNF212B, PLPPR1, PCMTD1, AEBP1, STK39, SCIN, IPMK, MAGEB10, APLP2, CMTM1, USP29, DORIP1,
MAP2K5, NEMP2, ZNF57, G6PC1, PARP8, CCDC90B, LBHD1, UBE2D2, CYP4Z1, VPS50, NEK10, ECM2, VGLL3, BBS10, TAS2R30, LIG4, KCNA2, VAMP4, UBE2B, EIF1B, KDM1A, ITGA1, C10orf71, SLC39A14, NTMT2,
RPRD1A, CYP4F12, TAS2R13, RALBP1, CEBPB, G2E3, LARP7, TAF7L, RPL39L, TCEA3, C9orf153, TMEM237, FMR1, LIN28B, RBM44, ANKMY2, CD1E, MITD1, MND1, LRRC39, MAP3K7, SERPINB6, CCDC30, ASXL1, TENT2,
CWC27, KRTAP9-1, SET, TAAR1, FRMD4B, CERS5, RREB1, TAX1BP1, SLC6A4, SPG11, CHL1, PCDHA8, DCUN1D4, RALGAPA2, AGTR2, TTL, IFNA10, S100A10, MIA2, CMA1, NUCKS1, CLN5, CRTC2, PRPS1, TMEM161B,
ERO1B, RRAS2, ERAP2, ARL6, UROS, TGIF1, SLC28A2, TSLIG2, WDR5B, CKAP2L, ENTHD1, PPHLN1, TMIGD1, OSBPL8, ZNF578, SMCO3, DMC1, C17orf78, CCNE1, ARFGAP3, FOLH1, IKBKG, PIWIL3, CHD2, CLUH,
CEP126, MRO, CNGA1, METTL18, DYM, LGALS3, ANTXR2, TLR7, LY96, KIAA1210, THNSL1, CDCA7L, DUS4L, SELENOK, STMN1, TCN2, SLC38A6, CCP110, CDC37L1, DGUOK, EML4, ZNF714, KCTD16, ZPBP, MS4A1,
KPTN, UBE2E2, PANK2, AIMP1, SAT2, CTSA, ZNF845, MAGI2, ZNF597, GPALPP1, MYH4, IL6, ECHDC1, ZNF75A, POU2F1, ME2, PACRGL, BLOC1S5, OSMR, MTHFS, PAPOLA, PTAFR, ZNF350, LARGE2, TEX19,
CCDC91, ELOVL7, KATNAL2, CYP2C18, RAB5IF, ABCA10, PNMA2, IRF2BP2, SH3GL3, SLFN11, GSTM2, BARHL2, RNASE2, CMAS, SLC35D2, SUSD4, ZNF709, MAGEB3, SNTA1, MROH9, ARID4B, UGT2B7, SPG21, PSG8, MKKS,
SENP8, TNMD, NAP1L2, MARK1, ZNF684, VN1R1, MAGEB1, CMTR2, CHD1, SPA17, CAMK1D, CT83, TMEM184C, ACOT12, PRKCA, CLPB, MMP7, C6orf47, PSME3, ARMH2, IFT88, ANKRD46, CYSLTR2, ABITRAM, SNTN,
CYP39A1, TMEFF2, DEFB121, UBE2J1, CAPZA3, ZNF436, NOXRED1, COX19, SMIM19, PDZD9, EIF2AK2, PXK, GBP5, ZNF69, ZNF501, PRELID2, CCDC38, HPS5, MTMR2, PDGFC, ANP32B, ZNF567, VGLL2, ZNF165, BCL10,
DNAAF5, SIRAL1, ZNF486, ERP44, ZCCHC4, PALS2, UBE2R2, ZNF345, ATP6V0E1, MYO6, CNRIP1, CDK13, DDAH1, SFXN3, CEP295, ARL14, PTPN4, IGLL5, SEC22A, XKR9, ZNF844, DAZL, NBPF3, RBP7, RGS7BP,
TRIM36, CEP135, DRG1, GOLPH3, LRRC3B, TTC7A, UBXN7, NRCAM, POU3F3, SNRK, IFNAR2, RNF128, TMT1A, PIGL, PPP2R1B, HMGN3, REG3A, VSTM5, ADAM23, FAM171B, BNIP3, AKAP9, EPC1, MAEL, ZNF493,
PPP3R1, FBXO44, ARHGAP8, NRDC, MAT2B, RBMS1, PIAS1, PLPP3, RAB11FIP2, STX7, FAM204A, MFAP3, UBE2Q1, OFD1, GABRG1, VNN2, XPA, ZNF776, ALDH9A1, COCH, TMEM106B, TIAM2, CLCN5, PLXDC2, PACRG,
APOF, RBIS, YPEL2, KICS2, C1orf87, SLC25A21, LHFPL7, SOCS3, C11orf58, TFAP2A, GRIK1, MPZL1, ZNF223, SGTA, CCDC70, ADAM9, HMGB4, CLCC1, ACADSB, TMEM170A, RNF182, NEXN, C6orf58, CROT, WDR44,
CPO, HIGD1C, CSF1, AP4S1, C2orf76, MESD, HESX1, EXTL2, PRSS16, ZNF605, TLE5, PLCL2, TNFRSF10C, STX19, LGI2, DEFB129, TAS2R46, SETMAR, FBXO48, SLTM, CYP2B6, KIF3B, PTPN22, ABCA5, ZNF202,
CHN1, FILIP1L, FAM217A, UBXN4, CHPT1, KIAA0586, SPATA31G1, RFESD, STPG2, GINM1, DRAM2, CACNG1, TRIP11, RSU1, ATP5MJ, MMAB, TPMT, IRAK4, DENND1B, HENMT1, TEF, PIK3R1, NUP42, FEZ1, TTC33,
WDR72, FKBP3, SERPINA6, CYP3A43, PGM1, PSG1, LAIR2, SPANXN3, PTGR1, TAS2R39, ALOX15B, TEX36, KAT2A, SDCBP, CDK15, GULP1, DMTN, BPIFB4, ZNF613, CCNYL1, ATF2, CAPN11, ZNF511, TYW3, TMBIM4,
GOLT1B, SPINK9, PIAS2, NPVF, RNF31, TSC1, RAP1GDS1, DSP, TM2D2, FKBPL, PRRG4, IFT38, SANBR, XPO6, LRRIQ3, SLCO1C1, CCDC7, CLGN, RAD23B, EPB41L1, NANP, GGNBP2, CLEC4A, EMC2, CEP152,
GPR139, HYKK, ZNF28, MMP8, CFAP97D1, GALNTL5, AAR2, NAP1L4, COMMD1, CKAP4, GPBP1L1, MS4A6A, PPFIBP1, GALNT5, VANGL1, ADAM2, SLFN5, CCER2, CXCL8, INPP1, ZNF780A, BIRC2, FSHR, ICOS, CMC1,
TMEM167B, NEK4, CLEC9A, SNX32, RCOR1, VAMP8, DTWD1, ZNF728, MAPK11, FZD3, METTL21C, KRTAP19-6, ICA1, MSANTD4, BRPF1, DSG4, SLC20A1, C4orf36, BAG4, CFAP52, FKBP5, AKAP5, MYO1D, MSR1, PLCB4,
UBE2Q2, CAB39, CSPG5, FAM47B, USP1, MAGEB18, TASOR2, MNS1, ASPDH, SMCHD1, PDE6D, TMC7, CETN2, GNAT3, AGR3, CNEP1R1, MEIG1, MRPL30, ARL5A, RB1CC1, NEIL2, TSPAN12, COMMD8, CDYL2, NCKAP5L,
ZNF665, ARSB, PPP2R2A, PMP2, EED, SUSD5, LGALS8, ZNF555, VDAC2, RIN2, DNAJB7, TM4SF20, TSC2, L3MBTL2, ZFX, PAIP1, TMT1B, IL25, DIPK2A, ARFIP1, PRPSAP1, ATG4A, RBM15, VPS33B, DCUN1D5,
AKR7A2, SLC25A25, SMAD7, G6PC3, USP16, RWDD1, ZBBX, NAA38, FKBP15, IFNG, TM2D1, SNX16, TCP11L2, BSCL2, GLMN, NKTR, ZNF594, WAPL, DNAAF4, UGP2, PCDHGC5, CYBB, TNFRSF11A, KRT12, ST6GALNAC2,
TNFSF13, CYP2C8, C4BPB, AKR1C2, PCDHB11, TAF15, ALG5, ARPC1A, ZNF267, DPM1, ZNF559, BANF2, RASSF2, BTN3A3, KRT13, TRAFD1, MCF2L2, SAMD3, SUPT20H, IL31, EVX2, LTF, IL26, PARN, SLC16A4,
SGO2, DNMT3L, DYNLL2, SUCNR1, FSCB, RNASE13, POC1B, TEX9, UBE4B, ZCCHC3, CYFIP1, CCL13, GTF2I, DDX4, C2orf15, ECI2, KLHL7, SEC14L2, CAVIN4, PTCH1, TADA2B, FASN, FAM120AOS, SP1, DCAF6,
SLC35D1, ZBP1, EZH2, GALNT3, ZBED11, DNAJC2, BET1, ODAD2, GPSM2, CYP51A1, MTX2, POLR2M, UBE2G1, SUCLA2, CD180, GUCA1C, ERVFRD-1, TERB2, ATG4C, CALN1, CYB5R4, NMRK2, ARHGAP6, ARHGAP35, C16orf46,
MTERF3, CDIN1, ZNF765, PDS5A, TMX3, PANK1, BBS2, PTGES3, ZFYVE16, ZNF215, CPA3, SYCP2L, ZNF850, ZC2HC1A, TFAP4, PDE7A, SCG3, ATP1B1, TAF4, NKX1-2, STAU2, SH3BGR, CACNG2, CFL2, CLEC2D,
HIGD1A, SEPTIN4, BICD1, LYRM7, ST7L, SAXO2, PSG6, USP30, ABRAXAS2, DPPA4, POM121L2, LRRC36, ZNF146, IL2, SERPIND1, GCNT4, KRT9, TUBD1, GFRA3, TMEM220, ITGA2, LARGE1, POLB, CDC14A, PRKCB,
TCHH, CYP4F2, UCHL5, FXYD4, NAA30, HDLBP, LIPN, CENPO, DDX50, ZNF81, RPIA, TPD52L1, GPR82, TBCEL, AP3S1, CA13, PTEN, STPG4, ACACA, TXN2, SLC5A5, CYP2D6, STKLD1, ELF1, MAEA,
FGF21, PCNP, GPAT4, CCDC150, RPRD2, UPP1, SPATA9, ZNF433, DMGDH, MS4A3, CDH1, TRAF2, OTOR, PIAS3, EPB41L5, USP33, RNASE9, CALM2, MTNAP1, DNAAF6, ARL3, PIWIL1, ZNF320, SYTL2, LRTM1,
CLXN, ZNF512, RABL2B, COX7B2, ZFP62, PTDSS1, CCDC152, CCL7, ELOVL5, ZNF180, SERPINB1, SPEF2, RELCH, GCNT2, SLC9C2, ZNF19, NT5C3A, RPS27L, ZNF585B, CDH18, TSPAN19, VPS26B, ZNF573, SMCO1, POGLUT2,
VWC2L, TNPO1, NUP35, OCRL, AP5M1, IGFBP6, IVNS1ABP, TBK1, PSG11, STXBP3, NAA35, PIP, SUCLG1, LGI3, MTMR8, KCNB1, DNAJC15, GAS2, CEMIP2, ZNF10, RC3H1, PXN, HIPK1, GABRA4, ARHGAP19,
ZDHHC15, NFE2L2, RBM12, PARP6, IMMT, USP40, CLTRN, TSLIG3B, ZNF114, TTC12, GADL1, ADGRL2, ZNF133, OXNAD1, JMJD6, SNRPA, SMIM21, PPP6C, HSPA13, SLC25A24, DPY19L4, TADA3, SETBP1, ZRANB1, LRRC63,
MRPL1, KCNA10, RAD9B, ZCCHC18, PRKRIP1, MTFR1, SOS1, UBQLNL, DACH1, STK4, CAB39L

Link: https://depmap.org/portal/cell_line/ACH-002202
